Organism: Homo sapiens
Source: Harmonizome dataset HMDB Metabolites of Enzymes
Set type: metabolite
Association: protein-metabolite associations by manual literature curation
Measurement: association by literature curation

Genes (34):
APOA1, APOA4, APOA5, APOB, APOC3, APOE, CD36, CEL, CES1, CETP, CPT1A, CPT1B, CPT2, DGAT1, DGAT2, LIPA, LIPC, LIPE, LIPF, LIPG, LPL, MGLL, MOGAT1, MOGAT2, MOGAT3,
MTTP, P4HB, PLB1, PNLIP, PNLIPRP1, PNLIPRP2, PNPLA3, PNPLA4, SLC27A1

Gene list: TG(18:1(9Z)/22:0/18:3(9Z,12Z,15Z))
Link: http://www.hmdb.ca/metabolites/HMDB49814
